# polyprenol biosynthetic process

Organism: Schizosaccharomyces pombe
Source: Gene Ontology annotations
Aspect: biological process
Evidence codes: IBA biological aspect of ancestor

The chemical reactions and pathways resulting in the formation of polyprenols, prenols with more than 4 isoprenoid residues, which may be all-trans, or a mixture of cis and trans.

Genes annotated directly (1):
- rer2 (cis-prenyltransferase): involved in, IBA

Identifier: GO:0016094
Synonyms: polyprenol anabolism; polyprenol biosynthesis; polyprenol formation; polyprenol synthesis
Parent terms: is a isoprenoid biosynthetic process; is a polyprenol metabolic process; is a alcohol biosynthetic process
